Organism: Homo sapiens
Source: Alliance of Genome Resources disease annotations
Evidence codes: IAGP association of genotype and phenotype; IDA direct assay; IEA electronic annotation; IEP expression pattern

Associated genes (31):
- ACHE (acetylcholinesterase (Yt blood group)): marker, IEP PMID:21303225
- ADAM17 (ADAM metallopeptidase domain 17): implicated via orthology, IEA based on Adam17 (Rno)
- BCHE (butyrylcholinesterase): marker, IEP PMID:21303225
- BDNF (brain derived neurotrophic factor): marker via orthology, IEA based on Bdnf (Rno)
- CAMP (cathelicidin antimicrobial peptide): marker via orthology, IEA based on Camp (Rno)
- CD46 (CD46 molecule): marker, IEP PMID:16948860
- CHI3L1 (chitinase 3 like 1): marker, IEP PMID:11986266
- CRP (C-reactive protein): marker, IEP PMID:6122844
- CXCL1 (C-X-C motif chemokine ligand 1): marker via orthology, IEA based on Cxcl1 (Rno)
- CXCL2 (C-X-C motif chemokine ligand 2): marker via orthology, IEA based on Cxcl1 (Rno)
- CXCL3 (C-X-C motif chemokine ligand 3): marker via orthology, IEA based on Cxcl1 (Rno)
- CYSLTR1 (cysteinyl leukotriene receptor 1): marker via orthology, IEA based on Cysltr1 (Rno)
- CYSLTR2 (cysteinyl leukotriene receptor 2): marker via orthology, IEA based on Cysltr2 (Rno)
- IL4R (interleukin 4 receptor): marker, IEP PMID:21251883
- IL6 (interleukin 6): implicated via orthology, IEA based on Il6 (Rno)
- IRAK4 (interleukin 1 receptor associated kinase 4): implicated, IAGP PMID:27432718
- LGALS3 (galectin 3): marker via orthology, IEA based on Lgals3 (Rno)
- LGALS9 (galectin 9): marker via orthology, IEA based on Lgals9l1 (Rno)
- LGALS9B (galectin 9B): marker via orthology, IEA based on Lgals9l1 (Rno)
- LGALS9C (galectin 9C): marker via orthology, IEA based on Lgals9l1 (Rno)
- MARCO (macrophage receptor with collagenous structure): marker via orthology, IEA based on Marco (Rno)
- MMP2 (matrix metallopeptidase 2): implicated via orthology, IEA based on Mmp2 (Rno)
- MMP9 (matrix metallopeptidase 9): implicated, IDA PMID:10430840 | marker via orthology, IEA based on Mmp9 (Rno)
- NGF (nerve growth factor): marker via orthology, IEA based on Ngf (Rno)
- NTRK2 (neurotrophic receptor tyrosine kinase 2): marker via orthology, IEA based on Ntrk2 (Rno)
- PARP1 (poly(ADP-ribose) polymerase 1): implicated, IAGP PMID:21651918
- RELA (RELA proto-oncogene, NF-kB subunit): marker via orthology, IEA based on Rela (Rno)
- S100B (S100 calcium binding protein B): marker, IEP PMID:15105355
- SERPING1 (serpin family G member 1): implicated, IDA PMID:17538891
- TNF (tumor necrosis factor): marker via orthology, IEA based on Tnf (Rno)
- TREM1 (triggering receptor expressed on myeloid cells 1): marker, IEP PMID:16786330

Further genes annotated to more specific terms (6):
FCGR2A, MIR146A, MMP13, NOD2, TLR2, TLR4

Disease: bacterial meningitis
A meningitis that has material basis in a bacterial infection.
Identifier: DOID:9470
Synonyms: bacterial meningitides
Parent terms: is a Central Nervous System Bacterial Infections; is a meningitis
Child terms with annotated genes: meningococcal meningitis (7); haemophilus meningitis (1); streptococcal meningitis (1)
